# PGR (progesterone receptor) (part 3 of 14)

Organism: Homo sapiens
Source: GTRD 20.06
Method: at least one ChIP-seq meta-cluster of the factor in the promoter, -1000 to +100 bp from the transcription start site

Bound genes, continued:
ATP5IF1, ATP5MC1, ATP5MC2, ATP5MC3, ATP5ME, ATP5MF, ATP5MF-PTCD1, ATP5MFP7, ATP5MG, ATP5MGP3, ATP5MJ, ATP5MK, ATP5PB, ATP5PD, ATP5PDP1, ATP5PF, ATP5PO, ATP6AP1, ATP6AP1-DT, ATP6AP2, ATP6V0A1, ATP6V0A2, ATP6V0A4, ATP6V0B, ATP6V0C,
ATP6V0CP3, ATP6V0D1, ATP6V0D1-DT, ATP6V0D2, ATP6V0E1, ATP6V0E1P1, ATP6V0E1P4, ATP6V0E2, ATP6V0E2-AS1, ATP6V1A, ATP6V1B1, ATP6V1B1-AS1, ATP6V1B2, ATP6V1C1, ATP6V1C2, ATP6V1D, ATP6V1E1, ATP6V1E2, ATP6V1F, ATP6V1FP1, ATP6V1FP2, ATP6V1G1, ATP6V1G1P2, ATP6V1G1P4, ATP6V1G2,
ATP6V1G2-DDX39B, ATP6V1G3, ATP6V1H, ATP7A, ATP7B, ATP7BP1, ATP8A1, ATP8A2, ATP8A2P2, ATP8B1, ATP8B1-AS1, ATP8B2, ATP8B3, ATP8B4, ATP8B4-AS1, ATP8B5P, ATP9A, ATP9B, ATPAF1, ATPAF2, ATPSCKMT, ATR, ATRAID, ATRN, ATRNL1,
ATRX, ATXN1, ATXN10, ATXN1L, ATXN2, ATXN2-AS, ATXN2L, ATXN3, ATXN7, ATXN7L1, ATXN7L2, ATXN7L3, ATXN7L3-AS1, ATXN7L3B, ATXN8OS, AUH, AUNIP, AUP1, AURKA, AURKAIP1, AURKB, AURKBP1, AURKC, AUTS2, AVEN,
AVIL, AVL9, AVPI1, AVPR1A, AVPR1B, AVPR1B-DT, AVPR2, AWAT2, AXDND1, AXIN1, AXIN2, AXL, AZGP1, AZGP1P1, AZI2, AZIN1, AZIN2, AZU1, AZU1P1, B2M, B3GALNT1, B3GALNT2, B3GALT1-AS1, B3GALT2, B3GALT4,
B3GALT5, B3GALT5-AS1, B3GALT6, B3GALT9, B3GAT1, B3GAT1-DT, B3GAT2, B3GAT3, B3GLCT, B3GNT2, B3GNT3, B3GNT4, B3GNT5, B3GNT8, B3GNT9, B3GNTL1P1, B3GNTL1P2, B4GALNT1, B4GALNT2, B4GALNT3, B4GALNT4, B4GALT1, B4GALT1-AS1, B4GALT2, B4GALT3,
B4GALT4, B4GALT5, B4GALT6, B4GALT7, B4GAT1, B4GAT1-DT, B9D1, B9D2, BAALC, BABAM1, BABAM2, BACC1, BACE1, BACE1-AS, BACE2, BACH1-IT1, BACH1-IT3, BACH2, BAD, BAG1, BAG2, BAG3, BAG4, BAG5, BAG6,
BAHCC1, BAHD1, BAIAP2, BAIAP2-DT, BAIAP2L1, BAIAP2L2, BAIAP3, BAK1, BAMBI, BANCR, BANF1, BANF2, BANK1, BANP, BAP1, BARD1, BARHL1, BARHL2, BARX1, BARX2, BASP1, BASP1-AS1, BATF, BATF2, BATF3,
BAX, BAZ1A, BAZ1A-AS1, BAZ1B, BAZ2A, BAZ2B, BAZ2B-AS1, BBC3, BBIP1, BBIP1P1, BBLN, BBOF1, BBOX1, BBS1, BBS10, BBS12, BBS2, BBS4, BBS5, BBS7, BBS7-DT, BBS9, BBX, BCAM, BCAN,
BCAN-AS2, BCAP29, BCAP31, BCAR1, BCAR1P1, BCAR1P2, BCAR3, BCAR4, BCAS1, BCAS2, BCAS3, BCAS4, BCAT1, BCAT2, BCCIP, BCDIN3D, BCDIN3D-AS1, BCHE, BCKDHA, BCKDHB, BCKDK, BCL10, BCL11A, BCL11B, BCL2,
BCL2A1, BCL2L1, BCL2L1-AS1, BCL2L11, BCL2L12, BCL2L13, BCL2L14, BCL2L15, BCL2L2, BCL2L2-PABPN1, BCL3, BCL6, BCL6B, BCL7A, BCL7B, BCL7C, BCL9, BCL9L, BCLAF1, BCLAF3, BCO1, BCO2, BCOR, BCORL1, BCR,
BCRP2, BCRP3, BCRP8, BCS1L, BCYRN1, BDH1, BDH2, BDKRB1, BDKRB2, BDNF, BDNF-AS, BDP1, BEAN1, BEAN1-AS1, BECN1, BECN2, BEGAIN, BEND2, BEND3, BEND3P2, BEND4, BEND5, BEND6, BEND7, BEST1,
BEST2, BEST3, BET1, BET1L, BEX1, BEX2, BEX3, BEX4, BFAR, BFSP1, BFSP2, BFSP2-AS1, BGLAP, BGN, BHLHA15, BHLHA9, BHLHE22, BHLHE22-AS1, BHLHE23, BHLHE40, BHLHE40-AS1, BHLHE41, BHMT, BHMT2, BICC1,
BICD1, BICD1-AS1, BICD2, BICDL1, BICDL2, BICRA, BICRA-AS2, BICRAL, BID, BIK, BIN1, BIN2, BIN3, BIRC2, BIRC3, BIRC5, BIRC6, BIRC7, BIRC8, BISPR, BIVM, BIVM-ERCC5, BKGD, BLACAT1, BLCAP,
BLID, BLK, BLM, BLMH, BLNK, BLOC1S1, BLOC1S2, BLOC1S3, BLOC1S4, BLOC1S5, BLOC1S5-TXNDC5, BLOC1S6, BLTP1, BLTP2, BLTP3A, BLTP3B, BLTP3B-DT, BLVRA, BLVRB, BLZF1, BMAL1, BMAL2, BMAL2-AS1, BMERB1, BMF,
BMI1, BMP1, BMP2, BMP2K, BMP2K-DT, BMP2KL, BMP4, BMP6, BMP7, BMP8A, BMP8B, BMPER, BMPR1A, BMPR1AP1, BMPR1B, BMPR2, BMS1, BMS1P1, BMS1P4, BMS1P4-AGAP5, BMX, BNC1, BNC2, BNC2-AS1, BNIP1,
BNIP2, BNIP3, BNIP3L, BNIP3P1, BNIP3P11, BNIP3P20, BNIP3P29, BNIP3P40, BNIP3P43, BNIP3P44, BNIP3P45, BNIP3P8, BNIPL, BOC, BOD1, BOD1L1, BOD1L2, BOK, BOLA1, BOLA2B, BOLA2P2, BOLA2P3, BOLA3, BOLA3-DT, BOLA3P4,
BOLL, BOP1, BORA, BORCS5, BORCS6, BORCS7, BORCS8, BPESC1, BPGM, BPHL, BPI, BPIFA1, BPIFA2, BPIFA3, BPIFB1, BPIFB2, BPIFB3, BPIFB4, BPIFB5P, BPIFB6, BPIFB9P, BPIFC, BPNT1, BPNT2, BPTF,
BPTFP1, BRAF, BRAP, BRAT1, BRCA1, BRCA2, BRCC3, BRCC3P1, BRD1, BRD10, BRD2, BRD3, BRD3OS, BRD4, BRD7, BRD7P1, BRD7P2, BRD7P5, BRD7P7, BRD8, BRD9, BRD9P1, BRD9P2, BRDT, BRF1,
BRF2, BRI3, BRI3BP, BRI3P2, BRICD5, BRINP1, BRINP2, BRINP3, BRINP3-DT, BRIP1, BRIX1, BRIX1P1, BRK1, BRME1, BRMS1, BRMS1L, BROX, BRPF1, BRPF3, BRS3, BRSK1, BRSK2, BRWD1, BRWD1P3, BRWD3,
BSCL2, BSDC1, BSG, BSN, BSN-DT, BSND, BSNDP4, BSPRY, BST1, BST2, BSX, BTAF1, BTBD1, BTBD10, BTBD10P1, BTBD16, BTBD17, BTBD18, BTBD19, BTBD2, BTBD3, BTBD3-AS1, BTBD6, BTBD7, BTBD7P2,
BTBD8, BTBD9, BTC, BTD, BTF3, BTF3L4, BTG1, BTG2, BTG2-DT, BTG3, BTG3-AS1, BTG4, BTK, BTLA, BTN1A1, BTN2A1, BTN2A2, BTN2A3P, BTN3A1, BTN3A2, BTN3A3, BTNL12P, BTNL3, BTNL8, BTNL9,
BTRC, BUB1, BUB1B, BUB3, BUD13, BUD13-DT, BUD23, BUD31, BUD31P1, BX005019.1, BX072579.1, BX072579.2, BX255925.1, BX284656.1, BX284656.2, BX284668.6, BX322234.2, BX322557.1, BX322559.1, BX323046.1, BX324167.2, BX470209.1, BX539320.1, BX640514.1, BX640515.1,
BX649601.1, BYSL, BZW1, BZW1-AS1, BZW2, C10orf105, C10orf143, C10orf53, C10orf55, C10orf62, C10orf67, C10orf67-AS1, C10orf71, C10orf88, C10orf88B, C10orf90, C10orf95, C10orf95-AS1, C11orf21, C11orf24, C11orf40, C11orf42, C11orf52, C11orf58, C11orf65,
C11orf68, C11orf71, C11orf91, C11orf96, C11orf97, C11orf98, C11orf98P3, C12orf42, C12orf42-AS1, C12orf43, C12orf56, C12orf57, C12orf60, C12orf71, C12orf74, C12orf75, C12orf75-AS1, C12orf76, C13orf42, C13orf46, C14orf119, C14orf132, C14orf180, C14orf39, C14orf93,
C15orf32, C15orf40, C15orf61, C15orf62, C16orf46, C16orf46-AS1, C16orf86, C16orf89, C16orf95, C16orf95-DT, C16orf96, C17orf100, C17orf107, C17orf114, C17orf47, C17orf58, C17orf67, C17orf75, C17orf78, C18orf32, C18orf54, C18orf63, C19orf12, C19orf25, C19orf33,
C19orf38, C19orf44, C19orf47, C19orf48P, C19orf53, C19orf73, C19orf81, C19orf85, C1D, C1GALT1, C1GALT1C1, C1GALT1C1L, C1GALT1P3, C1orf105, C1orf115, C1orf116, C1orf122, C1orf141, C1orf146, C1orf159, C1orf162, C1orf167, C1orf174, C1orf198, C1orf21,
C1orf21-DT, C1orf210, C1orf216, C1orf220, C1orf226, C1orf35, C1orf50, C1orf50-AS1, C1orf52, C1orf53, C1orf54, C1orf56, C1orf74, C1orf87, C1orf94, C1QA, C1QB, C1QBP, C1QC, C1QL1, C1QL1P1, C1QL2, C1QL3, C1QL4, C1QTNF1,
C1QTNF1-AS1, C1QTNF12, C1QTNF2, C1QTNF3, C1QTNF4, C1QTNF5, C1QTNF6, C1QTNF7, C1QTNF7-AS1, C1QTNF8, C1QTNF9, C1QTNF9B, C1R, C1RL, C1RL-AS1, C1S, C2, C2-AS1, C20orf141, C20orf144, C20orf203, C20orf204, C20orf96, C21orf58, C21orf91,
C22orf23, C22orf39, C22orf42, C22orf46P, C2CD2, C2CD2L, C2CD3, C2CD4A, C2CD4B, C2CD4C, C2CD4D, C2CD5, C2orf15, C2orf42, C2orf48, C2orf68, C2orf69, C2orf69P1, C2orf69P4, C2orf72, C2orf76, C2orf78, C2orf92, C3, C3AR1,
C3orf18, C3orf22, C3orf36, C3orf38, C3orf49, C3orf52, C3orf62, C3orf70, C3orf80, C3orf85, C3orf86P, C3P1, C4B, C4BPAP2, C4BPB, C4orf33, C4orf36, C4orf46, C4orf50, C4orf51, C4orf54, C5, C5AR1, C5AR2, C5orf15,
C5orf22, C5orf24, C5orf34, C5orf46, C5orf47, C5orf52, C5orf58, C5orf63, C6, C6orf118, C6orf120, C6orf132, C6orf136, C6orf141, C6orf15, C6orf163, C6orf47, C6orf52, C6orf58, C6orf62, C6orf89, C7, C7orf25, C7orf57, C7orf78,
C8B, C8G, C8orf17, C8orf33, C8orf34, C8orf34-AS1, C8orf44, C8orf48, C8orf49, C8orf58, C8orf76, C8orf82, C8orf88, C8orf90, C9, C9orf152, C9orf153, C9orf163, C9orf40, C9orf43, C9orf47, C9orf50, C9orf72, C9orf78, C9orf85,
CA1, CA10, CA11, CA12, CA13, CA14, CA2, CA3, CA4, CA5A, CA5B, CA5BP1, CA7, CA8, CA9, CAAP1, CAB39, CAB39L, CAB39P1, CABCOCO1, CABIN1, CABLES1, CABLES2, CABP1, CABP1-DT,
CABP2, CABP4, CABYR, CACFD1, CACHD1, CACNA1A, CACNA1B, CACNA1B-AS2, CACNA1C-IT2, CACNA1D, CACNA1E, CACNA1F, CACNA1G, CACNA1G-AS1, CACNA1H, CACNA1I, CACNA1S, CACNA2D1, CACNA2D2, CACNA2D3, CACNA2D3-AS1, CACNA2D4, CACNB1, CACNB2, CACNB3,
CACNB4, CACNG1, CACNG2, CACNG4, CACNG5, CACNG6, CACNG7, CACNG8, CACTIN, CACTIN-AS1, CACUL1, CACYBP, CACYBPP3, CAD, CADM1, CADM2, CADM3, CADM4, CADPS, CADPS2, CAGE1, CALB1, CALB2, CALCA, CALCB,
CALCOCO1, CALCOCO2, CALCR, CALCRL, CALD1, CALHM1, CALHM2, CALHM3, CALHM5, CALHM6, CALM1, CALM1P1, CALM2, CALM2P4, CALM3, CALML3, CALML4, CALML5, CALML6, CALN1, CALR, CALR3, CALU, CALY, CAMK1,
CAMK1D, CAMK1G, CAMK2A, CAMK2B, CAMK2D, CAMK2G, CAMK2N1, CAMK2N2, CAMK4, CAMKK1, CAMKK2, CAMKMT, CAMKV, CAMLG, CAMP, CAMSAP1, CAMSAP2, CAMSAP3, CAMTA1, CAMTA2, CAND1, CAND2, CANT1, CANX, CAP1,
CAP1P2, CAP2, CAPG, CAPN1, CAPN1-AS1, CAPN10, CAPN10-DT, CAPN12, CAPN13, CAPN14, CAPN15, CAPN2, CAPN3, CAPN5, CAPN6, CAPN7, CAPN8, CAPN9, CAPN9-AS1, CAPNS1, CAPRIN1, CAPRIN2, CAPS, CAPS2, CAPSL,
CAPSL-DT, CAPZA1, CAPZA2, CAPZB, CARD10, CARD11, CARD14, CARD16, CARD18, CARD19, CARD8, CARD8-AS1, CARD9, CARF, CARHSP1, CARHSP1-DT, CARM1, CARMIL1, CARMIL2, CARMIL2P1, CARMIL3, CARNMT1, CARNS1, CARS1, CARS1-AS1,
CARS2, CARTPT, CASC11, CASC17, CASC18, CASC2, CASC20, CASC3, CASC8, CASC9, CASD1, CASK, CASKIN1, CASKIN2, CASP1, CASP10, CASP2, CASP3, CASP4, CASP4LP, CASP6, CASP7, CASP8, CASP8AP2, CASP9,
CASQ1, CASQ2, CASR, CASS4, CAST, CASTOR1, CASTOR2, CASTOR3P, CASZ1, CAT, CATIP, CATIP-AS1, CATIP-AS2, CATSPER1, CATSPER2, CATSPER2P1, CATSPER2P2, CATSPER4, CATSPERB, CATSPERD, CATSPERE, CATSPERG, CATSPERH, CATSPERQ, CATSPERT,
CATSPERZ, CAV1, CAV2, CAV2-DT, CAV3, CAVIN1, CAVIN2, CAVIN3, CBARP, CBFA2T2, CBFA2T3, CBFB, CBL, CBLB, CBLC, CBLIF, CBLL1, CBLL1-AS1, CBLL2, CBLN1, CBLN2, CBLN3, CBLN4, CBR1, CBR3,
CBR3-AS1, CBR4, CBX1, CBX2, CBX3, CBX3P2, CBX4, CBX5, CBX6, CBX7, CBX8, CBY1, CBY3, CC2D1A, CC2D1B, CC2D2A, CC2D2B, CCAR1, CCAR2, CCBE1, CCDC102A, CCDC102B, CCDC106, CCDC107, CCDC110,
CCDC112, CCDC116, CCDC117, CCDC12, CCDC120, CCDC121, CCDC122, CCDC124, CCDC125, CCDC126, CCDC127, CCDC13, CCDC13-AS1, CCDC13-AS2, CCDC134, CCDC136, CCDC137, CCDC137P1, CCDC137P2, CCDC138, CCDC14, CCDC140, CCDC141, CCDC142, CCDC144A,
CCDC144CP, CCDC144NL, CCDC146, CCDC146-AS1, CCDC148, CCDC149, CCDC15, CCDC150, CCDC152, CCDC154, CCDC157, CCDC158, CCDC159, CCDC160, CCDC162P, CCDC163, CCDC166, CCDC167, CCDC169, CCDC169-SOHLH2, CCDC17, CCDC170, CCDC171, CCDC172, CCDC174,
CCDC175, CCDC177, CCDC178, CCDC179, CCDC18, CCDC180, CCDC181, CCDC183, CCDC183-AS1, CCDC184, CCDC186, CCDC187, CCDC188, CCDC190, CCDC191, CCDC192, CCDC194, CCDC196, CCDC197, CCDC198, CCDC200, CCDC22, CCDC24, CCDC25, CCDC27,
CCDC28A, CCDC28A-AS1, CCDC28B, CCDC3, CCDC30, CCDC32, CCDC33, CCDC33-AS1, CCDC34, CCDC38, CCDC39-AS1, CCDC40, CCDC42, CCDC43, CCDC47, CCDC51, CCDC57, CCDC59, CCDC6, CCDC60, CCDC61, CCDC62, CCDC63, CCDC66, CCDC68,
CCDC69, CCDC7, CCDC71, CCDC71L, CCDC73, CCDC74A, CCDC74B, CCDC74BP1, CCDC77, CCDC78, CCDC8, CCDC80, CCDC81, CCDC82, CCDC83, CCDC85A, CCDC85B, CCDC85C, CCDC86, CCDC86P2, CCDC87, CCDC88A, CCDC88B, CCDC88C, CCDC88C-DT,
CCDC89, CCDC9, CCDC90B, CCDC91, CCDC92, CCDC92B, CCDC93, CCDC97, CCDC9B, CCER1, CCER2, CCHCR1, CCK, CCKBR, CCL1, CCL11, CCL13, CCL14, CCL15, CCL16, CCL17, CCL18, CCL2, CCL20, CCL22,
CCL23, CCL24, CCL25, CCL26, CCL27, CCL28, CCL3-AS1, CCL4L2, CCL5, CCL5-AS1, CCL7, CCM2, CCM2L, CCN1, CCN2, CCN3, CCN4, CCN5, CCN6, CCNA1, CCNA2, CCNB1, CCNB1IP1, CCNB2, CCNB3,
CCNC, CCND1, CCND2, CCND3, CCND3P1, CCNDBP1, CCNE1, CCNE2, CCNF, CCNG1, CCNG2, CCNH, CCNI, CCNI2, CCNJ, CCNJL, CCNK, CCNL1, CCNL2, CCNO, CCNO-DT, CCNP, CCNQ, CCNT1, CCNT2,
CCNY, CCNYL1, CCNYL2, CCNYL6, CCNYL7, CCP110, CCPG1, CCR1, CCR10, CCR2, CCR3, CCR5, CCR5AS, CCR6, CCR7, CCR9, CCRL2, CCS, CCSAP, CCSER1, CCSER2, CCT2, CCT3, CCT4, CCT5,
CCT6A, CCT6B, CCT6P1, CCT6P2, CCT6P3, CCT7, CCT8, CCT8P1, CCZ1, CCZ1B, CCZ1P1, CD101, CD101-AS1, CD109, CD109-AS1, CD151, CD160, CD163L1, CD164, CD164L2, CD177, CD180, CD19, CD200, CD22,
CD226, CD24, CD244, CD247, CD248, CD27-AS1, CD274, CD276, CD28, CD2AP, CD2BP2, CD300A, CD300E, CD300LB, CD300LD, CD300LD-AS1, CD300LF, CD300LG, CD302, CD320, CD34, CD36, CD37, CD3D, CD3E,
CD3G, CD4, CD40, CD44, CD44-DT, CD46, CD46P1, CD47, CD5, CD53, CD55, CD58, CD59, CD6, CD63, CD63-AS1, CD68, CD7, CD70, CD72, CD74, CD79B, CD80, CD81, CD81-AS1,
CD82, CD82-AS1, CD83, CD83P1, CD86, CD8A, CD8B2, CD9, CD93, CD99, CD99L2, CD99P1, CDA, CDADC1, CDAN1, CDC123, CDC14A, CDC14B, CDC16, CDC20, CDC20-DT, CDC20B, CDC20P1, CDC23, CDC25A,
CDC25B, CDC25C, CDC26, CDC27, CDC34, CDC37, CDC37L1, CDC37L1-DT, CDC40, CDC42, CDC42BPA, CDC42BPB, CDC42BPG, CDC42EP1, CDC42EP2, CDC42EP3, CDC42EP4, CDC42EP5, CDC42SE1, CDC42SE2, CDC45, CDC50A, CDC50B, CDC5L, CDC6,
CDC7, CDC73, CDCA2, CDCA3, CDCA4, CDCA4P3, CDCA5, CDCA7, CDCA7L, CDCA7P1, CDCA8, CDCP1, CDCP2, CDH1, CDH10, CDH11, CDH12, CDH13, CDH13-AS2, CDH15, CDH16, CDH17, CDH18, CDH18-AS1, CDH2,
CDH20, CDH22, CDH23, CDH23-AS1, CDH24, CDH26, CDH3, CDH3-AS1, CDH4, CDH4-AS1, CDH4-AS2, CDH5, CDH6, CDH7, CDH8, CDH8-AS1, CDH9, CDHR1, CDHR2, CDHR3, CDHR4, CDHR5, CDIN1, CDIP1, CDIPT,
CDIPTOSP, CDK1, CDK10, CDK11A, CDK11B, CDK12, CDK13, CDK14, CDK15, CDK16, CDK17, CDK18, CDK19, CDK2, CDK20, CDK2AP1, CDK2AP2, CDK3, CDK4, CDK5, CDK5R1, CDK5R2, CDK5RAP1, CDK5RAP2, CDK5RAP3,
CDK6, CDK6-AS1, CDK7, CDK8, CDK9, CDKAL1, CDKL1, CDKL2, CDKL3, CDKL4, CDKL5, CDKN1A, CDKN1B, CDKN1C, CDKN2A, CDKN2AIP, CDKN2B, CDKN2B-AS1, CDKN2C, CDKN2D, CDKN3, CDNF, CDO1, CDON, CDONP1,
CDPF1, CDR2, CDR2-DT, CDR2L, CDRT15P3, CDRT4, CDS1, CDS2, CDSN, CDT1, CDV3, CDX1, CDX2, CDYL, CDYL-AS1, CDYL2, CEACAM1, CEACAM16, CEACAM16-AS1, CEACAM19, CEACAM20, CEACAM21, CEACAM3, CEACAM4, CEACAM5,
CEACAM6, CEACAM7, CEACAM8, CEACAMP10, CEBPA, CEBPA-DT, CEBPB, CEBPB-AS1, CEBPD, CEBPE, CEBPG, CEBPZ, CEBPZOS, CECR2, CEL, CELA1, CELA2B, CELA3B, CELF1, CELF2, CELF2-AS2, CELF3, CELF4, CELF5, CELF6,
CELP, CELSR1, CELSR2, CELSR3, CEMIP, CEMIP2, CEMP1, CENATAC, CEND1, CENPA, CENPB, CENPBD1P, CENPC, CENPCP1, CENPE, CENPF, CENPH, CENPI, CENPK, CENPL, CENPM, CENPN, CENPO, CENPP, CENPPP1,
CENPQ, CENPS, CENPS-CORT, CENPT, CENPU, CENPV, CENPW, CENPX, CEP104, CEP112, CEP120, CEP126, CEP128, CEP131, CEP135, CEP15, CEP152, CEP162, CEP164, CEP164P1, CEP170, CEP170B, CEP19, CEP192, CEP192P1,
CEP20, CEP250, CEP290, CEP295, CEP295NL, CEP350, CEP41, CEP43, CEP44, CEP55, CEP57, CEP57L1, CEP63, CEP68, CEP70, CEP72, CEP76, CEP78, CEP83, CEP83-DT, CEP85, CEP85L, CEP89, CEP95, CEP97,
CEPT1, CERCAM, CERK, CERKL, CEROX1, CERS1, CERS2, CERS3, CERS4, CERS5, CERS6, CERS6-AS1, CERT1, CES1, CES2, CES3, CES4A, CES5A, CETN1, CETN2, CETN3, CETN3-AS1, CETP, CFAP100, CFAP100-DT,
CFAP119, CFAP126, CFAP144, CFAP157, CFAP161, CFAP184, CFAP184-OT1, CFAP20, CFAP206, CFAP20DC, CFAP210, CFAP221, CFAP251, CFAP263, CFAP276, CFAP298, CFAP298-TCP10L, CFAP299, CFAP300, CFAP36, CFAP410, CFAP418, CFAP418-AS1, CFAP43, CFAP44,
CFAP45, CFAP46, CFAP47, CFAP52, CFAP53, CFAP54, CFAP57, CFAP58, CFAP58-DT, CFAP61, CFAP65, CFAP65-AS1, CFAP68, CFAP69, CFAP70, CFAP73, CFAP74, CFAP77, CFAP90, CFAP91, CFAP92, CFAP96, CFAP97, CFAP97D1, CFAP97D2,
CFAP99, CFB, CFD, CFDP1, CFH, CFHR5, CFI, CFL1, CFL1P1, CFL2, CFLAR, CFLAR-AS1, CFP, CFTR, CGAS, CGB1, CGB2, CGB7, CGB8, CGGBP1, CGN, CGNL1, CGREF1, CGRRF1, CH25H,
CHAC1, CHAC2, CHAD, CHADL, CHAF1A, CHAF1B, CHAMP1, CHAT, CHCHD1, CHCHD10, CHCHD2, CHCHD2P11, CHCHD2P5, CHCHD3, CHCHD4, CHCHD5, CHCHD6, CHCHD7, CHCT1, CHD1, CHD1L, CHD2, CHD3, CHD4, CHD5,
CHD6, CHD7, CHD8, CHD9, CHD9NB, CHDH, CHEK1, CHEK2, CHEK2P2, CHERP, CHFR, CHGA, CHGB, CHI3L1, CHI3L2, CHIC1, CHIC2, CHID1, CHILL1, CHIT1, CHKA, CHKB, CHKB-CPT1B, CHKB-DT, CHL1,
CHL1-AS1, CHLSN, CHM, CHML, CHMP1A, CHMP1AP1, CHMP1B, CHMP1B2P, CHMP2A, CHMP2B, CHMP3, CHMP4A, CHMP4B, CHMP4C, CHMP5, CHMP6, CHMP7, CHN1, CHN2, CHODL, CHORDC1, CHP1, CHPF, CHPF2, CHPT1,
CHRAC1, CHRD, CHRDL1, CHRDL2, CHRM1, CHRM1-AS1, CHRM2, CHRM3, CHRM3-AS2, CHRM4, CHRNA1, CHRNA2, CHRNA3, CHRNA4, CHRNA5, CHRNA6, CHRNA7, CHRNA9, CHRNB1, CHRNB2, CHRNB4, CHRND, CHRNE, CHRNG, CHROMR,
CHST1, CHST10, CHST11, CHST12, CHST13, CHST14, CHST15, CHST2, CHST3, CHST4, CHST5, CHST6, CHST7, CHST8, CHSY1, CHSY3, CHTF18, CHTF8, CHTOP, CHUK, CHURC1, CHURC1-FNTB, CIAO1, CIAO2A, CIAO2B,
CIAO3, CIAPIN1, CIART, CIB1, CIB2, CIB4, CIBAR1, CIBAR1-DT, CIBAR2, CIC, CICP12, CICP28, CIDEA, CIDEB, CIDEC, CIDECP1, CIITA, CILK1, CILP, CILP2, CIMAP1A, CIMAP1B, CIMAP1C, CIMAP1D, CIMAP2,
CIMAP3, CIMIP1, CIMIP2A, CIMIP2B, CIMIP2C, CIMIP4, CIMIP5, CIMIP6, CINP, CIP2A, CIPC, CIR1P1, CIRBP, CIRBP-AS1, CIROZ, CIRSR, CISD1, CISD2, CISD3, CISH, CISTR, CIT, CITED1, CITED2, CITED4,
CIZ1, CKAP2, CKAP2-DT, CKAP2L, CKAP2LP1, CKAP4, CKAP5, CKB, CKLF, CKLF-CMTM1, CKMT2, CKMT2-AS1, CKS1B, CKS2, CLASP1, CLASP2, CLASRP, CLBA1, CLCC1, CLCF1, CLCN1, CLCN2, CLCN3, CLCN4, CLCN5,
CLCN6, CLCN7, CLCNKA, CLCNKB, CLDN1, CLDN10, CLDN10-AS1, CLDN11, CLDN12, CLDN14, CLDN14-AS1, CLDN15, CLDN16, CLDN18, CLDN19, CLDN23, CLDN24, CLDN25, CLDN3, CLDN34, CLDN4, CLDN5, CLDN6, CLDN7, CLDN8,
CLDN9, CLDND1, CLDND1-AS1, CLDND2, CLEC10A, CLEC11A, CLEC12A, CLEC14A, CLEC16A, CLEC17A, CLEC18B, CLEC18C, CLEC19A, CLEC20A, CLEC2B, CLEC2D, CLEC2L, CLEC3A, CLEC3B, CLEC4D, CLEC4F, CLEC4G, CLEC4M, CLEC4OP, CLGN,
CLHC1, CLIC1, CLIC2, CLIC3, CLIC4, CLIC5, CLIC6, CLINT1, CLIP1, CLIP2, CLIP3, CLIP4, CLK1, CLK2, CLK3, CLK4, CLLU1, CLMAT3, CLMB, CLMN, CLMP, CLN3, CLN5, CLN6, CLN8,
CLN8-AS1, CLNK, CLNS1A, CLOCK, CLP1, CLPB, CLPP, CLPS, CLPSL1, CLPSL2, CLPTM1, CLPTM1L, CLPTM1LP1, CLPX, CLRN1, CLRN2, CLSPN, CLSTN1, CLSTN2, CLSTN3, CLTA, CLTB, CLTC, CLTCL1, CLU,
CLUH, CLUHP3, CLUL1, CLVS1, CLVS2, CLXN, CLYBL, CLYBL-AS2, CMAHP, CMARR, CMAS, CMBL, CMC1, CMC2, CMC4, CMIP, CMKLR1, CMKLR2, CMPK1, CMPK1P2, CMPK2, CMTM1, CMTM2, CMTM3, CMTM4,
CMTM5, CMTM6, CMTM7, CMTM8, CMTR1, CMTR2, CMYA5, CNBD2, CNBP, CNDP1, CNDP2, CNEP1R1, CNFN, CNGA1, CNGA3, CNGA4, CNGB1, CNIH1, CNIH2, CNIH3, CNIH3-AS2, CNIH4, CNKSR1, CNKSR2, CNKSR3,
CNMD, CNN1, CNN2, CNN3, CNNM1, CNNM2, CNNM3, CNNM4, CNOT1, CNOT10, CNOT11, CNOT12, CNOT2, CNOT3, CNOT4, CNOT6, CNOT6L, CNOT7, CNOT8, CNOT9, CNP, CNPPD1, CNPY1, CNPY2, CNPY3,
CNPY4, CNR1, CNR2, CNRIP1, CNST, CNTD1, CNTFR, CNTFR-AS1, CNTLN, CNTN1, CNTN2, CNTN4, CNTN5, CNTN6, CNTNAP1, CNTNAP2, CNTNAP3, CNTNAP4, CNTNAP5, CNTNAP5-DT, CNTRL, CNTROB, COA1, COA3, COA4,
COA5, COA6, COA6-AS1, COA7, COA8, COASY, COBL, COBLL1, COBLP1, COCH, COG1, COG2, COG3, COG4, COG5, COG6, COG7, COG8, COIL, COL11A1, COL11A2, COL12A1, COL13A1, COL14A1, COL15A1,
COL16A1, COL17A1, COL18A1, COL18A1-AS1, COL18A1-AS2, COL19A1, COL1A1, COL1A2, COL20A1, COL21A1, COL22A1, COL23A1, COL24A1, COL25A1, COL25A1-DT, COL26A1, COL27A1, COL28A1, COL2A1, COL3A1, COL4A1, COL4A2, COL4A2-AS1, COL4A2-AS2, COL4A3,
COL4A4, COL4A5, COL4A6, COL5A1, COL5A3, COL6A1, COL6A2, COL6A3, COL6A4P1, COL7A1, COL8A1, COL8A2, COL9A1, COL9A2, COL9A3, COLCA1, COLEC11, COLEC12, COLGALT1, COLGALT2, COLQ, COMMD1, COMMD10, COMMD2, COMMD3,
COMMD3-BMI1, COMMD4, COMMD5, COMMD5P1, COMMD6, COMMD6P1, COMMD7, COMMD8, COMMD9, COMP, COMT, COMTD1, COP1, COP1P1, COPA, COPB1, COPB2, COPB2-DT, COPE, COPG1, COPG2, COPRS, COPS2, COPS3, COPS4,
COPS5, COPS5P2, COPS6, COPS7A, COPS7B, COPS8, COPS8-DT, COPS9, COPZ1, COPZ2, COQ10A, COQ10B, COQ2, COQ3, COQ4, COQ5, COQ6, COQ7, COQ7-DT, COQ8A, COQ8B, COQ9, CORIN, CORO1A, CORO1B,
CORO1C, CORO2A, CORO2B, CORO6, CORO7, CORO7-PAM16, CORT, COSMOC, COTL1, COX10, COX10-DT, COX11, COX14, COX15, COX16, COX17, COX18, COX19, COX20, COX4I1, COX4I1P2, COX4I2, COX5A, COX5B, COX5BP2,
COX5BP8, COX6A1, COX6A1P4, COX6A2, COX6B1, COX6B1P6, COX6B2, COX6C, COX6CP13, COX6CP14, COX6CP15, COX6CP18, COX6CP5, COX6CP7, COX7A1, COX7A2, COX7A2L, COX7B, COX7B2, COX7C, COX7CP4, COX8A, COX8C, COX8CP1, COXFA4,
COXFA4L2, COXFA4L3, COXFA4P3, CP, CPA1, CPA3, CPA4, CPA5, CPA6, CPAMD8, CPAP, CPB1, CPB2-AS1, CPD, CPE, CPEB1, CPEB1-AS1, CPEB2, CPEB2-DT, CPEB3, CPEB4, CPED1, CPLANE1, CPLANE2, CPLX1,
CPLX2, CPLX3, CPM, CPN1, CPN2, CPNE1, CPNE2, CPNE3, CPNE4, CPNE5, CPNE6, CPNE7, CPNE8, CPNE9, CPOX, CPPED1, CPQ, CPS1, CPSF1, CPSF1P1, CPSF2, CPSF3, CPSF4, CPSF4L, CPSF6,
CPSF7, CPT1A, CPT1C, CPT2, CPTP, CPVL, CPVL-AS2, CPXM1, CPXM2, CPZ, CR1, CR1L, CR2, CR382287.2, CR392039.4, CR559946.1, CR559946.2, CR936218.2, CRABP1, CRABP2, CRACD, CRACDL, CRACR2A, CRACR2B, CRADD,
CRADD-AS1, CRAMP1, CRAT, CRAT37, CRB1, CRB2, CRB3, CRB3P1, CRBN, CRCP, CRCT1, CREB1, CREB3, CREB3L1, CREB3L2, CREB3L2-AS1, CREB3L3, CREB3L4, CREB5, CREBBP, CREBL2, CREBRF, CREBZF, CREG1, CREG2,
CRELD1, CRELD2, CREM, CRHR1, CRHR2, CRIM1, CRIM1-DT, CRIP1, CRIP2, CRIP3, CRIPT, CRIPTO, CRIPTO3, CRISP2, CRISP3, CRISPLD1, CRISPLD2, CRK, CRKL, CRLF1, CRLF2, CRLF3, CRLS1, CRMP1, CRNKL1,
CROCC, CROCC2, CROCCP1, CROCCP2, CROCCP3, CROT, CRPPA, CRPPA-AS1, CRTAC1, CRTAM, CRTAP, CRTC1, CRTC2, CRTC3, CRTC3-AS1, CRY1, CRY2, CRYAB, CRYBA1, CRYBA2, CRYBA4, CRYBB1, CRYBB2, CRYBB2P1, CRYBB3,
CRYBG1, CRYBG2, CRYBG3, CRYGD, CRYGEP, CRYGN, CRYGS, CRYL1, CRYM, CRYZ, CRYZL1, CRYZL2P, CRYZL2P-SEC16B, CS, CSAD, CSAG1, CSAG4, CSDC2, CSDE1, CSE1L, CSE1L-DT, CSF1, CSF1R, CSF2, CSF2RA,
CSF2RB, CSF2RBP1, CSF3, CSF3R, CSGALNACT1, CSGALNACT1-AS1, CSGALNACT2, CSGALNACT2-DT, CSH2, CSHL1, CSK, CSKMT, CSMD1, CSMD2, CSMD3, CSNK1A1, CSNK1A1P1, CSNK1D, CSNK1E, CSNK1G1, CSNK1G2, CSNK1G2-AS1, CSNK1G3, CSNK2A1, CSNK2A2,
CSNK2B, CSP2, CSPG4, CSPG4P13, CSPG5, CSPP1, CSRNP1, CSRNP2, CSRNP3, CSRP1, CSRP1-AS1, CSRP2, CSRP3, CST11, CST12P, CST13P, CST2, CST3, CST5, CST6, CST7, CST9, CST9L, CST9LP2, CSTB,
CSTBP1, CSTF1, CSTF2, CSTF2T, CSTF3, CSTF3-DT, CSTP2, CSTPP1, CT55, CT62, CT66, CT69, CT70, CT75, CT83, CTAGE1, CTAGE10P, CTAGE11P, CTAGE12P, CTAGE13P, CTAGE14P, CTAGE16P, CTAGE3P, CTAGE7P, CTB-1I21.1,
CTB-30L5.1, CTBP1, CTBP1-AS, CTBP1-DT, CTBP2, CTBP2P4, CTBS, CTC1, CTCF, CTCFL, CTDNEP1, CTDP1, CTDP1-DT, CTDSP1, CTDSP2, CTDSPL, CTDSPL2, CTF1, CTH, CTHRC1, CTIF, CTNNA1, CTNNA1-AS1, CTNNA2, CTNNA3,
CTNNAL1, CTNNB1, CTNNBIP1, CTNNBL1, CTNND1, CTNND2, CTNS, CTPS1, CTPS2, CTR9, CTRB1, CTRB2, CTRC, CTRL, CTSA, CTSB, CTSC, CTSD, CTSE, CTSF, CTSH, CTSK, CTSL, CTSL3P, CTSLP3,
CTSO, CTSS, CTSV, CTSW, CTSZ, CTTN, CTTNBP2, CTTNBP2NL, CTU1, CTU2, CTXN1, CTXN2, CTXND1, CU104787.1, CUBN, CUEDC1, CUEDC2, CUL1, CUL2, CUL3, CUL4A, CUL4B, CUL5, CUL7, CUL9,
CUTA, CUTALP, CUTC, CUX1, CUX2, CWC15, CWC22, CWC25, CWC27, CWF19L1, CWF19L2, CWH43, CX3CL1, CX3CR1, CXADR, CXCL1, CXCL11, CXCL12, CXCL13, CXCL14, CXCL16, CXCL2, CXCL3, CXCL5, CXCL6,
CXCL8, CXCR2, CXCR4, CXCR5, CXCR6, CXorf38, CXorf58, CXXC1, CXXC1P1, CXXC4, CXXC4-AS1, CXXC5, CXXC5-AS1, CYB561, CYB561A3, CYB561D1, CYB561D2, CYB5A, CYB5B, CYB5D1, CYB5D2, CYB5R1, CYB5R2, CYB5R3, CYB5R4,
CYB5R5, CYBA, CYBC1, CYBRD1, CYC1, CYCS, CYCSP2, CYCSP23, CYCSP53, CYFIP1, CYFIP2, CYGB, CYKILR, CYLD, CYLD-AS1, CYMP, CYP11A1, CYP11B1, CYP11B2, CYP17A1, CYP17A1-AS1, CYP19A1, CYP1A1, CYP1A2, CYP1B1,
CYP1B1-AS1, CYP20A1, CYP21A1P, CYP21A2, CYP24A1, CYP26A1, CYP26B1, CYP26C1, CYP27A1, CYP27B1, CYP27C1, CYP2A7, CYP2A7P2, CYP2AB1P, CYP2C23P, CYP2C61P, CYP2C8, CYP2D6, CYP2D8P, CYP2E1, CYP2F1, CYP2G1P, CYP2J2, CYP2R1, CYP2S1,
CYP2T1P, CYP2T3P, CYP2U1, CYP2U1-AS1, CYP2W1, CYP39A1, CYP3A43, CYP3A5, CYP3A7, CYP3A7-CYP3A51P, CYP46A1, CYP4A11, CYP4A22, CYP4A27P, CYP4A43P, CYP4B1, CYP4F11, CYP4F12, CYP4F2, CYP4F22, CYP4F26P, CYP4F3, CYP4F33P, CYP4F36P, CYP4F8,
CYP4V2, CYP4X1, CYP4Z1, CYP4Z2P, CYP51A1, CYP51A1-AS1, CYP7B1, CYP8B1, CYREN, CYRIA, CYRIB, CYS1, CYSLTR2, CYSRT1, CYSTM1, CYTH1, CYTH1P1, CYTH2, CYTH3, CYTH4, CYTIP, CYTL1, CYTOR, CYYR1, CYYR1-AS1,
CZIB, CZIB-DT, D2HGDH, DAAM1, DAAM2, DAAM2-AS1, DAB1, DAB2, DAB2IP, DACH1, DACH2, DACT1, DACT3, DACT3-AS1, DAD1, DAG1, DAGLA, DAGLB, DALRD3, DANCR, DAND5, DANT2, DAO, DAP, DAP-DT,
DAP3, DAPK1, DAPK2, DAPK2-AS1, DAPK3, DAPL1, DAPP1, DARS1, DARS1-AS1, DARS2, DAW1, DAXX, DAZAP1, DAZAP2, DAZL, DBET, DBF4, DBF4B, DBH, DBI, DBIL5P, DBN1, DBNDD1, DBNDD2, DBNL,
DBP, DBR1, DBT, DBX1, DBX2, DCAF1, DCAF10, DCAF11, DCAF12, DCAF12L2, DCAF13, DCAF13P1, DCAF15, DCAF16, DCAF17, DCAF4, DCAF4L2, DCAF5, DCAF6, DCAF7, DCAF8, DCAF8-DT, DCAKD, DCANP1, DCBLD1,
DCBLD2, DCC, DCD, DCDC1, DCDC2, DCDC2C, DCHS1, DCHS2, DCK, DCLK1, DCLK2, DCLK3, DCLRE1A, DCLRE1B, DCLRE1C, DCN, DCP1A, DCP1B, DCP2, DCPH1, DCPS, DCST1, DCST1-AS1, DCST2, DCSTAMP,
DCT, DCTD, DCTN1, DCTN1-AS1, DCTN2, DCTN3, DCTN4, DCTN5, DCTN6, DCTN6-DT, DCTPP1, DCUN1D1, DCUN1D2, DCUN1D3, DCUN1D4, DCUN1D5, DCXR, DCXR-DT, DDA1, DDAH1, DDAH2, DDB1, DDB2, DDC, DDC-AS1,
DDERMMAL, DDHD1, DDHD1-DT, DDHD2, DDI1, DDI2, DDIAS, DDIT3, DDIT4, DDIT4-AS1, DDIT4L, DDN, DDN-AS1, DDO, DDOST, DDR1, DDR2, DDRGK1, DDX1, DDX10, DDX11, DDX11-AS1, DDX11L10, DDX11L17, DDX11L2,
DDX11L5, DDX17, DDX18, DDX18P1, DDX18P3, DDX19A, DDX19A-DT, DDX19B, DDX20, DDX20P1, DDX21, DDX23, DDX24, DDX25, DDX27, DDX31, DDX39A, DDX39B, DDX39B-AS1, DDX3X, DDX4, DDX41, DDX42, DDX43, DDX43P2,
DDX43P3, DDX46, DDX47, DDX49, DDX5, DDX50, DDX51, DDX52, DDX53, DDX54, DDX55, DDX56, DDX59, DDX59-AS1, DDX5P1, DDX6, DDX60, DDX60L, DEAF1, DECR1, DECR2, DEDD, DEDD2, DEF6, DEF8,
DEFA11P, DEFA5, DEFA6, DEFA8P, DEFB108B, DEFB121, DEFB122, DEFB124, DEFB127, DEFB130C, DEFB131B, DEFB132, DEFB134, DEFB135, DEFB136, DEGS1, DEGS2, DEK, DELE1, DELEC1, DEMA1, DENND10, DENND11, DENND1A, DENND1B,
DENND1C, DENND2A, DENND2B, DENND2C, DENND2D, DENND3, DENND3-AS1, DENND4A, DENND4B, DENND4C, DENND5A, DENND5B, DENND5B-AS1, DENND6A, DENND6A-DT, DENND6B, DENR, DEPDC1, DEPDC1B, DEPDC4, DEPDC5, DEPDC7, DEPP1, DEPTOR, DERA,
DERL1, DERL2, DERL3, DES, DESI1, DESI2, DET1, DEUP1, DEXI, DFFA, DFFB, DFFBP1, DGAT1, DGAT2, DGAT2-DT, DGCR10, DGCR11, DGCR2, DGCR5, DGCR5-1, DGCR6L, DGCR8, DGKA, DGKB, DGKD,
DGKE, DGKG, DGKH, DGKI, DGKK, DGKQ, DGKZ, DGLUCY, DGUOK, DGUOK-AS1, DHCR24, DHCR7, DHCR7-DT, DHDDS, DHDH, DHFR, DHFR2, DHH-AS1, DHODH, DHPS, DHRS1, DHRS11, DHRS12, DHRS13, DHRS2,
DHRS3, DHRS4, DHRS4-AS1, DHRS4L1, DHRS4L2, DHRS7, DHRS7B, DHRS9, DHTKD1, DHX15, DHX16, DHX29, DHX30, DHX32, DHX33, DHX34, DHX35, DHX36, DHX37, DHX38, DHX40, DHX40P1, DHX57, DHX58, DHX8,
DHX9, DIABLO, DIAPH1, DIAPH1-AS1, DIAPH2, DIAPH3, DICER1, DICER1-AS1, DIDO1, DIMT1, DIMT1P1, DIO1, DIO2, DIO2-AS1, DIO3, DIO3OS, DIP2A, DIP2B, DIP2C, DIP2C-AS1, DIP2C-AS2, DIPK1A, DIPK1B, DIPK1C, DIPK2A,
DIPK2B, DIRAS1, DIRAS2, DIRAS3, DIRC3, DIS3, DIS3L, DIS3L-AS1, DIS3L2, DISC1, DISP1, DISP2, DISP3, DIXDC1, DKC1, DKFZP434A062, DKK1, DKK2, DKK3, DKKL1, DLAT, DLC1, DLD, DLEC1, DLEC1P1,
DLEU1-AS1, DLEU2, DLG1, DLG1-AS1, DLG2, DLG3, DLG3-AS1, DLG4, DLG5, DLGAP1, DLGAP1-AS4, DLGAP1-AS6, DLGAP2, DLGAP2-AS1, DLGAP3, DLGAP4, DLGAP4-AS1, DLGAP5, DLK1, DLK2, DLL1, DLL3, DLL4, DLST, DLX1,
DLX2, DLX2-DT, DLX3, DLX4, DLX5, DLX6, DMAC2, DMAC2L, DMAP1, DMBT1, DMBT1L1, DMBX1, DMC1, DMD, DMGDH, DMKN, DMPK, DMRT1, DMRT2, DMRT3, DMRTA1, DMRTA2, DMRTB1, DMRTC2, DMTF1,
DMTF1-AS1, DMTN, DMWD, DMXL1, DMXL2, DNA2, DNAAF1, DNAAF10, DNAAF11, DNAAF19, DNAAF3, DNAAF3-AS1, DNAAF4, DNAAF4-CCPG1, DNAAF5, DNAAF6, DNAAF8, DNAAF9, DNAH1, DNAH10, DNAH11, DNAH12, DNAH14, DNAH17, DNAH2,
DNAH3, DNAH5, DNAH6, DNAH7, DNAH8, DNAH9, DNAI1, DNAI2, DNAI3, DNAI4, DNAI7, DNAJA1, DNAJA2, DNAJA2-DT, DNAJA3, DNAJA4, DNAJA4-DT, DNAJB1, DNAJB11, DNAJB12, DNAJB13, DNAJB14, DNAJB1P2, DNAJB2, DNAJB3,
DNAJB4, DNAJB5, DNAJB5-DT, DNAJB5P1, DNAJB6, DNAJB6P1, DNAJB6P4, DNAJB6P8, DNAJB8-AS1, DNAJB9, DNAJC1, DNAJC10, DNAJC11, DNAJC12, DNAJC13, DNAJC14, DNAJC15, DNAJC16, DNAJC17, DNAJC18, DNAJC19, DNAJC19P2, DNAJC2, DNAJC21, DNAJC22,
DNAJC24, DNAJC25, DNAJC25-GNG10, DNAJC27, DNAJC27-AS1, DNAJC28, DNAJC3, DNAJC3-DT, DNAJC30, DNAJC4, DNAJC5, DNAJC5B, DNAJC5G, DNAJC6, DNAJC7, DNAJC8, DNAJC9, DNAJC9-AS1, DNAL1, DNAL4, DNALI1, DNASE1, DNASE1L1, DNASE1L2, DNASE1L3
